Organism: Drosophila melanogaster
Source: Gene Ontology annotations
Aspect: molecular function
Evidence codes: NAS non-traceable author statement

Complexes and other annotated entities (2):
- Polycomb repressive complex 1, Su(Z)2 variant: enables, NAS PMID:28778878
- Polycomb repressive complex 1, Psc variant: enables, NAS PMID:28778878

GO term: histone H2AK119 ubiquitin ligase activity
Catalysis of the transfer of a ubiquitin molecule to histone 2A at the lysine-119 residue.
Identifier: GO:0140862
Synonyms: histone H2A-K119 ubiquitin ligase activity; histone ubiquitin ligase activity (H2A-K119 specific)
Parent terms: is a histone H2A ubiquitin ligase activity
